GO term: fucose metabolic process
Species: Caenorhabditis elegans
Database: Gene Ontology annotations
Description: The chemical reactions and pathways involving fucose, or 6-deoxygalactose, which has two enantiomers, D-fucose and L-fucose.
Identifier: GO:0006004
Synonyms: fucose metabolism
Parent terms: is a hexose metabolic process
Aspect: biological process
Evidence codes: IBA biological aspect of ancestor; IEA electronic annotation

Genes annotated directly (1):
- W03G11.3 (Putative alpha-L-fucosidase): involved in, IEA; IBA
